Therapeutic Target Database, successful target

Drugs by highest clinical status
Approved: Felypressin (agonist); Terlipressin (stimulator); Conivaptan (modulator); Mozavaptan (inhibitor); Oxytocin (agonist); Desmopressin (agonist)
Phase 4: ATOSIBAN (inhibitor)
Phase 3: Balovaptan
Phase 2: VA-111913 (antagonist); SRX-246 (antagonist); RG7314 (modulator); FE-202158 (agonist); SRX246; SSR149415 (inhibitor); PMX-53 (inhibitor)
Phase 1: SRX-251 (antagonist); NMRA-511
Patented: PMID25776143-Compound-7 (antagonist); PMID25776143-Compound-1 (agonist); Tetra-azabenzo[e]azulene derivative 1 (inhibitor); Tetra-azabenzo[e]azulene derivative 2 (inhibitor); PMID25776143-Compound-8 (antagonist); PMID25776143-Compound-4 (inhibitor); PMID25776143-Compound-3 (inhibitor); PMID25776143-Compound-2 (agonist); Pyrrolidine derivative 13 (antagonist); PMID28906174-Compound-figure1g (antagonist)
Discontinued in Phase 2: OPC-21268 (antagonist)
Discontinued in Phase 1: PF-3274167 (inhibitor)
Preclinical: NOX-F37 (antagonist)
Terminated: JTV-605 (antagonist); L-371257 (inhibitor)
Investigative: V1A F/U (antagonist); Relcovaptan (inhibitor); HO-LVA (inhibitor); L023103 (antagonist); DesGly-NH2,d(CH2)5[D-Tyr2,Thr4,Orn8(5/6C-Flu)]VT (inhibitor); LS-192629 (antagonist); [HO1][Orn8(5/6C-Rhm)]VT (inhibitor); [Thr4,Gly7]OT (agonist); [Lys8(Alexa 546) ]PVA (inhibitor); SSR126768A (antagonist); CL-385004 (antagonist); DVDAVP (inhibitor); D(CH2)5[Tyr(Me)2,Thr4,Orn8(5/6C-Flu),Tyr-NH29]VT (inhibitor); 1'-tosylspiro[indene-1,4'-piperidine] (inhibitor); Hoo-Phe-Orn-Pro-hle-Pff-Phe-NH2 (inhibitor); YM 471 (antagonist); YM 218 (antagonist); D[Orn8(5/6C-Flu)]VT (inhibitor); [Val4]AVP (agonist); D(CH2)5[Tyr(Me)2,Thr4,Orn8,Tyr9-NH2]VT (inhibitor); d[Pen1,Tyr(Me)2]AVP (antagonist); D[Thr4,Lys8(5/6C-Flu)]VT (inhibitor); [HO1][Orn8(5/6C-Flu)]VT (inhibitor); D[D-3-Pal2]AVP (inhibitor); D[Thr4,Orn8(5/6C-Flu)]VT (inhibitor); [HO1][Lys8(5/6C-Flu)]VT (inhibitor); [Lys8(Alexa 488) ]PVA (inhibitor); D[Lys8(5/6-Flu)]VT (inhibitor); [HO1][Thr4,Orn8(5/6C-Flu)]VT (inhibitor); L-372662 (inhibitor); [Phe3]OT (agonist); [HO1][Thr4,Lys8(5/6C-Flu)]VT (inhibitor); ARGENINE VASOPRESSIN (inhibitor); D[Arg4,Orn8]VP (inhibitor); D[Leu4,Lys8]VP (inhibitor); D[Arg4,Lys8]VP (inhibitor); D[Cha4,Lys8]VP (inhibitor); D[Cha4,Orn8]VP (inhibitor); D[Leu4,Dab8]VP (inhibitor); D[Cha4]AVP (inhibitor); D[Cha4,Dap8]VP (inhibitor); D[Leu4]AVP (inhibitor); D[Cha4,Dab8]VP (inhibitor); d(CH2)5[Tyr(Me)2]AVP (antagonist); D[Leu4,Dap8]VP (inhibitor); D[Orn4,Lys8]VP (inhibitor); D[Arg4]AVP (inhibitor); D[Arg4,Dab8]VP (inhibitor); D[Leu4,Orn8]VP (inhibitor); D[Val4]AVP (inhibitor); D[Orn4,Orn8]VP (inhibitor); D[Orn4]AVP (inhibitor); A-987306 (inhibitor)

Function: The activity of this receptor is mediated by G proteins which activate a phosphatidyl-inositol-calcium second messenger system. Has been involved in social behaviors, including affiliation and attachment. Receptor for arginine vasopressin.
Class: GPCR rhodopsin
Synonyms: Vascular/hepatic-type arginine vasopressin receptor; V1aR; V1a vasopressin receptor; Antidiuretic hormone receptor 1a; AVPR1; AVPR V1a
Gene: AVPR1A
Target: Vasopressin V1a receptor (V1AR)
